Organism: Homo sapiens
Source: Harmonizome dataset GeneRIF Biological Term Annotations
Set type: biological term
Association: gene-biological term associations from literature-supported statements describing functions of genes
Measurement: association by literature curation

Genes (2832):
SLC6A8 GATA4 HSPA5 ADAMTS12 WFDC2 PTGDS MICA AKAP10 MYCL MTA1 PRKDC POLG MUCL3 BGLAP F7 RBMS3 CEACAM5 SFTPA1 CSF3R FCER2 MTMR9 NFKB1 CASP5 SH3PXD2A DNM2
SELENOF HYKK BCL2 SLC1A6 PROX1 PON3 CALCA FZD4 CSH2 HMOX1 SMAD4 HPSE NPY1R AR THAP1 GDF15 RAD51D SLC1A2 THSD7A CYP2J2 ADH1B ATXN1 TRAF1 KMT2E ANKH
GRN UTRN KCNA3 GPX2 KLK6 ACOX2 CCK TXNRD1 MTHFR TRPM7 NDUFV2 LEPQTL1 SULT1A1 SGCG CSMD1 MTDH UIMC1 CEBPA CD36 RETN GSTCD ANKK1 MIR10A DDAH1 PCSK2
TUBB1 ATOH7 BUB1 MIA2 G6PD MAPK7 MCCC1 PCMT1 CXCL1 RINT1 TF FGF3 CLOCK TCF4 SREBF1 CD2 FANCC HOXA9 SNAI2 APPL1 AZF1 CTSD INPPL1 IL22RA2 ERBB4
GARIN1B PRSS3P2 GCKR CRK IRS2 HIP1R ARL15 FOXO1 HNF1B NCF2 GP1BA MAPKAPK2 CCL3 GRM2 PSMD9 KMT2C CLPTM1 IL9 COX11 IL17RA ABCA7 ARHGAP4 IRF6 POMP TPH2
REV1 CSF1R GPX1 CHGA LGALS2 OCIAD1 ZNF804A FCGR3B ST8SIA4 FABP1 CTCFL PMAIP1 MUC12 CST3 SLC14A1 CKAP2 ALDH7A1 KEAP1 CHAT CD70 FOXN3 NF1 PCK1 PTP4A3 TSPAN18
PLA2G2A SOD3 FLRT2 TIRAP BLM PAX6 LIG4 HSPA1L PCGF2 G6PC2 NET1 PER3 MIR9-2 TMEM106B BRAP PARP2 CCL3L1 KNG1 TP73 GPR174 KLF14 IRAK1 C1QB CCND1 CYP19A1
MMP14 IFNA17 PDZK1 DEL22Q11.2 IGF2BP2 PTPRC SPINK5 GSTZ1 MTR STARD3 IL2RB GSTO1 ANKRD55 CHD8 SCN5A GNRH1 SIRPG BRD2 IL6ST FZD1 LBP EFNA1 GAK OXT COL8A2
KLF2 DIO2 IFNL3 CYP3A43 COL5A1 HHEX ASPM TAS1R2 LCAT TFPI CXCL5 IL13RA2 ST2 ABCC5 DKK1 TXN2 ANXA11 DNMT3B TBX3 FURIN SOX2 ATP1A3 TP63 VCP MIR124-3
P2RX7 ZAP70 CYP27A1 CSK TNFRSF9 FPR1 SERPIND1 AMACR CYB5A PARK16 GSTP1 CYP11A1 CPAP SELENOP MDM4 CASP7 SAMSN1 PRDM1 POLB PTPN12 ETV5 CYP26B1 TPMT NR4A2 ABCD2
HULC CHKA UGT1A1 GREM2 SP3 MIR224 AFF2 DGKK GYS2 ADAMTS13 MUTYH MOV10 RPS14 IL1RN ITIH1 SMARCB1 NEWENTRY CAMP HLA-DRB1 C5 VIP PCDH1 ROPN1 IL36RN HECTD4
SOCS3 MEFV HTRA2 GEMIN4 KPNA2 CYP26A1 IGKC XRCC2 HFE AKT1 KCNJ8 ANGPTL4 TTBK1 FCRL3 TLR6 ARVCF TGM6 NOD2 DNMT3L TP53I3 MAP3K1 NBN CDA PSORS6 APOL1
SLC30A8 CUBN KCNMB4 SNCA MC3R FRMD4A PDE4D HRH4 FAAH DHCR7 MSI1 ECE1 STAT3 JARID2 IRF4 OPCML HNF1A TWIST1 ANXA6 KLK7 IL4R MIR483 LILRA3 NEFH ACACB
VEGFC VHL HMGA1 PIR GLI1 MATN3 FEN1 CHEK1 NANOS1 EFHC1 HLA-DRB5 KCNA1 IL16 LINGO4 PTX3 PTGER3 EFS IGF1 NFE2L2 FGFR2 RECK TCN2 GHRHR ABCA1 GJD2
IL6R MC1R MAF USP40 GCLM MYBPC3 PTPA ACADM NECTIN1 COQ2 CSMD3 TTF1 TRPM2 F8 TMEM8B TYRP1 C9orf72 UGT2B17 P2RX4 MYLK GPC4 SLC2A3 ADIPOR2 HABP2 SPRY1
UBE2L3 GOLPH3 CASP6 KCNQ1 RIT2 TLR3 CYP4A11 CGA EDNRB DNMT1 NRG3 PCYT1A ADAM8 IGHV4-39 PROS1 GJB6 MYLK2 MIR335 FOXO3 SUMO4 MNAT1 UGT1A6 CMA1 HOMER2 CTNND1
SGTA ANGPTL2 IL27 CELSR2 MSRA MT-TL1 PSG11 TP53 KATNAL2 ATP7B MS4A2 BMP2K RPS6KB1 PPARA LHCGR XRCC4 ATP8B1 NR3C1 CD53 TCF7L2 ATP5PD VTCN1 CHD2 CCL11 MIR590
GATA1 ACTA1 CDK5R1 SCFV ITGA2 BDKRB2 THRA PRLR ALAD ELOVL6 CACNB2 PENK HRH2 EXO1 MYBBP1A IGK CHMP2B CLDN4 DBH BMP6 CXCL16 LPL C1QC OPRM1 POT1
SFTPC CYP1B1 ELANE RLN2 SHROOM2 MSH6 CALR RYR1 ADGRL3 PTGES2 APOM MIR34C GP1BB TNNT2 SLC17A1 RGS17 TGFB2 CALCRL SIRPA ADA NCSTN GSK3B AKTIP SCN1A MIR137
PTGDR COL1A1 NRXN3 GJB2 TFAM INHA ETS1 CAPN5 PARL PACRG IGF1R MUC2 KRT20 HMGB1 TBXA2R CD19 C5AR1 CYP1A1 CD6 MBP NALCN BIRC3 PDE4B SLC22A3 MIR33B
CDKAL1 IL11RA UNC5B NQO1 LIN28A RPS6KB2 ADORA2B CTSB KIR3DS1 KCNJ11 PAH ARRB2 IL17C UGT2B15 MEF2A UBASH3A TAS2R16 HTR1B KRAS TBC1D1 LMX1B PTPRN SYCP3 GDF5 PTCH1
IL1R1 TNFRSF1B PHOX2B SOD2 GSTM3 GRIN2B BRCA1 AKR1B1 THBS2 ABCA2 HBB CXCR1 APP SLC23A1 SOD1 CEACAM1 UBAP2 TG NOS2 PCSK1 RNF10 SULT2B1 KLRK1 IMP3 SOCS7
TXN EP300 TSLP FASN MIRLET7G DMD NKX2-3 GAD1 HSPA4 IGFBP1 ITLN1 MCL1 GALC DEFA3 DIO3 RARG COL3A1 BCCIP IGF2 TRAF4 TOP3A WNK4 CAPN10 GAB2 CES1
HCRTR1 HIC1 RGS5 AZIN1 TREM2 CD274 CYP46A1 WRAP53 MTOR RB1 SOX5 CLEC16A CD320 ANTXR1 GRK5 KRT8 BMPR2 NT5E XBP1 IRAK3 IGFBP2 FECH NANOG TP53BP1 MAFB
CDKN2A-AS1 POU2AF1 DEFB104A PSMB8 CASP8 F2RL2 NCR3 GABRA1 SLC25A12 SIGLEC1 AQP2 ALDH1A1 RNF146 ALG10B CRHR1 FGA IRF3 MIR138-1 KCNQ1OT1 CX3CL1 CDK5RAP2 MIR516A1 RAF1 CH25H MIF
ADORA1 CSF2RB XRCC5 ZNF365 DPYD SLC2A2 MIR206 ALPP LRPAP1 TK1 MRPL4 DNMBP GPIHBP1 RAC1 MIR126 UNC5C CACNA1C COL9A3 BAX CD58 CAMKK1 MTHFS LAMA1 WWOX SFN
PLA2G4A KIR2DS5 CCDC26 WFS1 ACVR1C HLA-A TAS2R14 DICER1 SIRT1 SLC7A5 CD33 TAF1 POLR3D MOBP TCF7 CD226 TRG MDGA1 FBXW7 SIRT5 VTN AUTS2 HLA-DRA CXCL9 LTC4S
ELP1 COMP GLP1R UGT1A CHIT1 KIR2DS3 KCNE1 ATG16L1 NR1I2 LINGO2 NR1H4 KIR3DL1 NFKBIA CDC73 APOBEC3G MSR1 HOXB13 TRPM6 SOX3 PTPN22 BDKRB1 IFNAR1 SCG3 PKHD1 ESR2
CPA4 NLGN3 ADH4 DRD1 UTS2 FAS BLK APH1A SMAD3 COL12A1 CD80 PADI4 PHLDB1 STMN1 OCA2 TNFAIP8 MAT1A GLO1 PITX1 UGT2B4 CYTL1 DRD4 EPB41 ROR2 TOP1
AMH GNB1L CAV2 KCTD2 LOXL4 ANGPTL8 TMEM132D MIRLET7B SLC4A1 U2AF1 MMP1 NPM1 ABCB11 NDEL1 CXCL13 MIA3 JUND NELFE CTXN3 TNFRSF13B UGT1A9 SMAD7 CBLB MIR938 ALK
CRHR2 LIPE IL13RA1 PIN1 IRF5 MIR211 FZD3 BHMT TNFRSF6B SFTPD DCK IL10 CAVIN3 CDK5 FGF23 F2RL3 PPARG KIR2DS2 PCLO SMYD3 MEIS1 CAMK4 SHH GRIN1 CCR6
POLR3A IRF7 MEN1 WNT6 GRM5 RAB29 CDKN2B-AS1 PRKN SNCG CHRM3 GJC3 EPO SIPA1 MIR34B PPP1R13L CCHCR1 ARID1A ANXA5 CNOT3 WDTC1 THBD MSH5 COL11A1 KLKB1 GSTM1
HLX SERPINC1 PLB1 TRIM5 FBXO41 ARC LIPC KLK14 KLK13 XPO5 CLDN1 GALNT1 SELENBP1 CHAC1 GOT1 CRYAB GSTA1 PALB2 CRP CD3E GABRA2 KLK2 CDNF ERAP1 LTB4R
TNFRSF10B ABCB1 MOG MAP4K5 GIMAP5 THBS4 FUT2 PLIN1 MAOB FOLR1 DCC IMPA2 TRPV4 SERPINE2 KCNH2 CALHM1 GZMB DMRT1 PLA2G7 ITGAX NES ALOX12B F11 EDN1 NPHS2
PLXNA4 SLC6A19 ACVRL1 CETP ANXA2 REST GRK4 MIR142 MLH3 LEP VLDLR CASQ2 IFNB1 KMT2A MADCAM1 PLEKHA1 TIMD4 L3MBTL1 CLPTM1L PPP3CC PAM F13A1 PKDCC KCNS1 POU5F1
MIR34A TBX5 NCOA7 GFPT1 HIF1A SERBP1 TAP1 HPN MIR196A1 ABCC11 SDHB LRIG1 PARP1 JAK2 GHRL PCGEM1 CELSR1 FANCD2 PTGER4 FABP2 MIR181C MCF2L2 XPA TMPRSS6 AFM
AMPD1 CTNNA2 CD46 XDH STRA8 SYNM TNFSF11 HLA-E EGLN2 RGS4 LRP6 HDLBP SRSF2 ARMS2 CDX2 PTPN13 SLCO1B1 GIGYF2 ROCK2 RABL2A NEDD4L DRD5 RELA MT2A IL4
FMOD HPGD CASP9 BID S100B CPT1A FABP5 MTTP TNC PGRMC1 MAN2A1 ENPP1 SHBG CCN1 DHX58 FCN2 ERCC2 PEMT CRHBP THADA HDLCQ1 CYP4F2 NPAS3 PIWIL3 IL23A
TFPI2 ERAP2 BARD1 CNNM2 TYR DEFA1A3 BCL11B COL6A4P1 VCAM1 FN1 KCNK9 DEFB4A LAMTOR5 STS ANPEP LEPR MADD WNT3 NEIL2 ACKR1 RAD51B AHRR ACAN IBD5 MIR210
NDUFB11 TNNI1 MTUS1 BCLAF1 BCL2L11 MTHFD1 CFHR3 DROSHA SLC47A1 CD69 BPI RET SLC19A2 FGFR4 SYK POMC STAR NPC1L1 CYP2A13 UHRF2 STK11 AIF1 AGTR1 CBS TAS2R50
ECHDC1 DEFB1 PRDX3 IL33 DEFT1P CCN3 CHRNB3 ATR BRINP3 MARCO IL15 ZEB2 SOX4 NEFL EPAS1 ABCC8 VIPR1 VIM MIR208A WASF2 EVI5 TGOLN2 FCAR PLCE1 ERCC1
AQP5 TNFRSF11A KIR2DS4 GALNT4 ATM PINK1 SLC18A1 CDKN1A MIR106B CYP24A1 SMAD6 MIR221 GLIS3 SERPINE1 TNFSF10 CLEC4M GSPT1 GLCCI1 NMB ING4 HNRNPA1 DNMT3A MIAT CLSTN2 SOAT1
OAS1 MIR148A SUMO1 ITIH3 HP SFRP2 AHSG EXT2 GH2 DEFA4 CASC16 SQSTM1 AGER SLC22A5 MYBL2 SLC22A12 ETS2 GPR55 CKM PRKAR1A MTA3 PCNA FASLG APOB SMOC2
CLINT1 FKBP5 EIF4E INPP5D CACNG6 MECP2 ABCG5 UGT1A8 BSG HMGA2 MIR7-1 POU5F1B SEZ6L SPINT1 FNDC5 MANBA CILP IL5RA SPRY2 IL22 TFF1 PICALM DENND1A SLC4A7 HTR6
TRIM22 ADAM33 PRKG1 PSEN2 PPP2R5E OXTR CCL8 TNFSF13B NINJ2 APOE CFL1 KIF18A GRIA3 HRH1 DGCR2 APOD APOBR EGR2 EPOR KIR2DL2 MIR328 MICB FAM53B GNAS AKR1B10
CD38 INHBB HTR2B CER1 VPS13C TLR9 UBE2C IGFALS AOC3 UFD1 MIR124-1 MAD2L1 GABBR1 UMOD HSPA1B PNPLA3 MMP8 PSMB9 HSD11B1 CRTAM SPR FGF20 BAK1 SEC14L2 MAN2C1
ADCY7 SPPL2A MELK PLD3 SLC6A2 PTPN11 IFNAR2 NTRK1 IAPP UCP2 RGS2 MAPK1 IL12RB2 CD209 LTA4H CDY1 POLN ARID5B GOLGB1 MIR27A STAT4 CASP1 LEF1 RARB PDCD6
SHANK3 L1TD1 TFR2 FGG MIR149 FPGS SERPINA12 SPI1 MBD2 STK39 EDNRA DLC1 SLC11A1 CA9 TAF7L FSCN1 PRKCB TSHR P2RY12 PSRC1 ALB SFTPA2 FGFR3 COL9A2 CD44
GSTM4 HNMT MPO TRAF3 DGKQ RARRES2 GRIN3A GH1 ME2 MT-ND4 CAV1 USP24 MIR140 RPS6KA2 TFB2M SLAMF1 TNFSF14 CLDN19 VKORC1 RNF123 SLC12A5 NOTCH3 LTBP1 SELP FMO3
RBP4 TNNT1 C1QA NR1I3 RHD PTPN2 HTR2A IGHM MTNR1B YY1 PLAT RORA IFNA1 DDAH2 CYP2W1 POLI ENGASE PRL LRP2 GRIA1 TNFRSF8 PTPRD HMMR SRXN1 PRDX4
TCIM MTMR7 EPPIN CYP2R1 MIER3 PSENEN XRCC1 FTCDNL1 IFNGR1 WWC1 HLA-DQA1 GPR85 C4B ERCC5 CFDP1 MAP2K4 ITGA4 MALT1 TRIB3 HBA1 TNNI3 FBN3 PCSK9 TGFBI OSBPL9
NDST3 TERF2IP CCR3 IRF1 CADM2 HSPA1A TOR1A GLA SLC7A7 HSD17B4 PTH PCM1 LIMK1 PPP1R1A MX1 CCL18 CXCL10 TNFRSF4 CALCR SLC40A1 TDG TACR2 IL17F BNIP3 CD72
CNR2 NAT2 LPAL2 ROCK1 HLA-B ARRDC3 NPC1 MSMB CALM1 PI3 CASR RTEL1 CTNNA3 COMT SFRP1 TMPRSS2 MIR145 ABCC4 MYOC ADCY3 MIR218-2 LRP1 CHRNA7 CHRNA2 PIK3R1
PTGER2 BRK1 GRIN2A FHIT CPB2 SAA1 CDX1 CHI3L1 KIAA0040 GRM3 IL12A ERCC6 MIR1231 RLN1 ASS1 VDR MDGA2 DHFR GYS1 NAT1 KCNJ5 GATA3 FTO PPP1R3A COG6
PPARGC1A IL22RA1 BIRC5 LCN2 SACS COL27A1 ICAM1 ADGRL4 SEMA3A LTBR TNFAIP3 FGB SKIC2 L1RE1 IDO1 PIP4K2A E2F3 SERPINA10 SLC2A10 MIR125A SH2B3 INSR IFT74 MIR618 GCLC
MIR191 NOS3 YWHAZ ELAC2 IL17A NRCAM BHMT2 TFF2 RTN4 GPX3 PDYN NLGN4Y NNMT CXCR5 NBR1 CIITA NCAN PDE11A TMEM18 GREM1 WDR3 S100A12 CARTPT COL4A2 IGF2R
ENHO AKAP13 SCGB1A1 PLEKHA7 MUC15 CNDP1 MBL2 MIR487B GCG COL18A1 TSSK6 CD81 HLA-DRB3 CHEK2 KALRN GABRG1 SLCO1B3 SCN10A ELK1 GNAO1 S1PR3 CFB FOXP1 GPM6A FGGY
KLRC2 HLA-DRB4 SFRP4 BIRC2 TPO ADAM10 JST MIR659 PON2 IRX4 HMCN1 HCRTR2 CCNL1 GRIK3 PPP2R1A ADD1 CDK7 ERBB3 MIR423 OPTN DBI NRXN1 PRNP HGF ORAI1
HSD17B3 GSTT2B TIMP3 HSP90AA1 LOXL3 APAF1 CDKN1B ALDH1A2 CD34 PIK3CB NTRK2 TTC7B MIR920 PDPN CFLAR FUS SLC26A6 BBS10 HLA-C TNXB MRAS L1CAM MTNR1A CYP11B1 DYRK1A
EGFR PEPD TBXT SEMA6A SMARCA4 HTR3B KAT2B FLT1 CLDN7 UCP1 UCHL1 APOA1 AFP MS4A6A TERF2 TRIP4 NOD1 EEF1A2 SULT1A3 KLK1 SCRIB ADRA1A TRIM26 ADIPQTL3 MYO9B
POLR1H MAGI2 P2RY1 GPHN HTR4 BBC3 APOBEC3C KIR2DS1 TAGAP SLC5A8 HMGCR EGR3 STEAP4 GDF1 CCN2 VANGL1 MTRR MAP2K5 RAB27A TFB1M SKI CRLF2 NEUROD1 EPCAM CLU
TRPM5 NOTCH1 HDAC9 WRN IRF8 ELMO1 HTT PNLIP NCR1 IL10RB CHURC1 LRRK2 IMPDH1 MT-ND2 KIF1B ALDH5A1 PVR LIG1 NCF1 BIRC6 CASP10 TTR SGK1 PROM1 CACNA1S
MN1 CIT F2RL1 GAL VWF CEACAM3 MIR196A2 FCGR2B TFF3 ZEB1 PTPRR LRP5 POLR1G IGFBP3 HNF4A KCNJ10 SMN2 CDK4 PROZ ATP2B1 EZH2 MFSD2A MIR122 PACSIN2 TFAP4
MBD4 CDK2AP1 GGT2P CDH13 CASP12 PON1 FGF1 BTC COL4A1 KPNA3 TNFSF12 LOXL1 SMN1 COL11A2 XAF1 CYP2C19 UROD CDK2 PECAM1 CYP2E1 MST1 CYSLTR1 CBR3 SELPLG MIR3148
NEIL1 GCK TLR5 SOCS1 ABCE1 CCND2 RETREG1 SLC34A3 TFCP2 SMOX ROBO1 TLR2 MIR146A RNASE3 EIF2AK3 IPO5 TSHB FLNB PLA2G5 KLK12 ATF3 GPD1L PITX2 SLC10A2 COL4A5
CYP3A5 SNAI1 ERVW-1 SH2B1 ELN ERCC4 CEP72 MYD88 CDH2 CD48 CLDN3 TIMP1 FERMT1 CDKN2A KMO FBXO45 UNC13D CD86 PDGFB FAM167A PHB1 UCP3 ITK CD5 MIR218-1
MIRLET7A1 FGFBP1 TMEFF2 PRRC2A ADAM12 NT5C3A RFTN1 KIF24 MIR135B FRZB MECOM ALPL ELOVL5 DCDC2 USP7 MAVS G6PC3 PTPRJ ESR1 KCTD15 BMI1 ICAM3 GRIN3B LOX RELN
TREM1 TLR10 AVPR1A CD68 GP6 DCTN1 INS NF2 DPP6 BPIFA1 IL3 SLC2A9 NPR1 APLNR THSD4 IDH1 PDZD2 BTLA LTBP2 ALCAM MMP2 CCDC62 TENT5A APC HSPA9
LPCAT1 MME UPK1B VPS13B ST8SIA2 HSD3B1 TLR4 FLT3 CD4 PAK5 NIPA1 AKR1C3 S100A10 STK17A FDPS NEDD9 CYP17A1 MUC5B GABRE PEBP1 ATG5 RACGAP1 CHGB PIWIL4 RAD52
SCAP JAK3 CYBA ICOS NFATC1 MDK DEFA1 DAZ1 KIT ADRA2B RNF213 PROCR SERPINB2 CACNA1E ITPKC MYO7A MPG F3 HMOX2 WNT10A NIN CYP39A1 PHB1P3 ANK3 ARL11
COX10 SDK1 PFN1 XRCC6 SAA2 TENM4 SERPINA4 MCM7 RANBP2 LTA KIR2DL3 F13B CELF6 MIR33A ABCG1 KCNE3 TAP2 DCSTAMP NGFR PAFAH1B1 PTPN1 MTIF3 GALR3 PPP1R1B EMILIN1
ITGAM SDHD ABCB5 GSTM2 C3 SIX6 ACAT1 ADAM17 CYBB GADD45A HSPA8 PRODH ADRB1 EPHX1 NPR3 NCAM1 IL13 BRIP1 MTHFD1L SPARC FLG MRPS30 TLR1 NPY MYT1L
FADS2 ACE2 ENO2 AIRE SNAP25 PRPF31 MMP12 HSPB7 NPAS2 C4A ADCY5 TCF21 TOX3 BAALC ENTPD1 UBE3C LILRB1 STX6 SEMA7A CYP1A2 UBQLN1 TOP2A LMAN1 SPINK7 BCL3
ABCA3 MAGEA3 CXCL11 AQP4 ACP1 CNP CYP11B2 FBXO32 ETV6 IL1B BMP2 MDM2 CHRNA3 RAD23B ASIC1 EDN2 CLCNKA SLC29A1 P2RY8 A2M KLK11 APOH IL6 MRE11 CCL21
RYR3 MKI67 CHRNA5 CHRFAM7A MIR433 ABCC3 LAMP3 MIR375 ALOX5AP MKKS CCAR2 NCOA3 XIAP LRP8 HOXB1 ST3GAL5 MYC KITLG AVP RPS6KA1 LRRC32 PLEKHG3 GABARAPL1 CD24 TMEM121
CCNH SPAST GSTT1 NPPA BIN1 INSIG1 BNC2 TAC1 ZFHX3 PPP3R1 PROKR2 PPIA TYMS KRT19 PSEN1 DNASE1 POU2F1 LAPTM4B MUC1 FOXE1 SLC12A3 UGT2B10 GAL3ST1 OTSC5 IL33R
SELENOK STAT6 FGF2 TK2 SLC45A2 EGR4 SELENOS LMX1A BCAR1 DGKH IL1A CTSS CTRC SRR GNB3 CFTR IL10RA CELF2 MPL CYP8B1 PDGFD LUM LIPG FMR1 HTR3A
ALOX15 GNAQ GJA5 PLA2R1 LCT DAPK1 HHIP ABCG2 ADAM29 STOX1 ITGB1 IFNG MGST1 KIR2DL4 VEGFA PCSK7 OLIG2 PGC ADH7 IL15RA GABRB3 FH PTGS2 IGFBP5 SCGB2A2
LAMA2 SULT1A2 FCGR1A CYP2A6 CCNE1 RAD50 TUBB2A PROC ORMDL3 ARL6IP5 AKT2 PRKCI CSF1 RASSF7 ACVR2A PAX9 NUP210 IGHG1 PLAU CHRNA4 PDCD1 MTAP CDKN1C CDK1 MZF1
ZPR1 IL18R1 BLVRA TAAR6 RHOC SLC22A4 CARD8 EZR AMBRA1 KHDC3L PRCP PTGS1 FLCN CCNA1 KDM5D PER2 ACTN3 NCF4 ODC1 SLC6A4 ZNF410 IL18RAP AKNA SLC5A5 PLA2G6
RENBP WDFY4 SF3B1 GATA2 SCARB1 SERPINA1 BMPR1B KLK10 TRPM1 PLA2G4C HLA-DPB1 KIF6 PGF GABRA4 EMP3 CHRNA6 MFGE8 ACE ACTN4 KREMEN1 TNS1 RAPGEF1 OTC FST IL21R
PRSS1 MIR155 CYP2B6 PDGFRA RAD51C FGFR1 TSPO SLC4A2 HSD11B2 KDR RASGRF1 SOX8 PBX3 TSC22D1 PANX2 GABRQ AHR LRRTM3 EPHA7 PROKR1 NPSR1 MIR138-2 RNU2-1 EMX2 CAPG
CACNG3 COX15 TSPY1 FGF21 HOMER1 TGFBR1 MET LCE3D BDNF MGMT IGH F2R SERPINF2 PSMA6 RAD9A PRSS2 BCHE CD27 C9 GSTA2 ITPA PARK7 GBA1 FCGR2A SRF
RIPK2 KCNJ2 MAN2B1 ESRRG AHSP GRIK1 ADH6 CGB5 SERPINA6 SNCB QSOX1 COL6A5 GATA5 SMUG1 SLC25A13 CD28 DTNBP1 DLGAP5 PRDM2 ABCG8 RARA SERP1 IFNA2 SPINK1 SAT1
ACHE NRF1 ITGB2 UMPS SLC23A2 MSTN ASMT RYR2 ADIPOQ ABCA4 KRT18 EGF SLC11A2 GCH1 HAVCR2 S1PR1 B4GALNT1 MIR516A2 ADRA2A KLK5 MIR182 F9 KCNK2 RGS1 CXCL14
CP PTEN BST2 FNDC3B PITX3 DMBT1 MSI2 MAPT SLC15A4 MIR186 PDE8B FXYD5 ERG NPPB KIAA0319 ANKRD26 MIR223 FGF4 IL31 NRGN MIR520H TFAP2A BCL9 BRAF IL23R
ID4 F12 SORT1 HSD3B2 CTNNBL1 AURKB APLN FOLH1 NKX2-5 HTR1A SEMA5A CCR2 HAVCR1 CD177 TH ASPN TRIB1 SERPING1 TLR7 SLC6A3 PLA2G10 GHR PRKCA TXNDC5 BANK1
AS3MT TTC12 ABCC2 TPX2 SLC4A11 EPHB1 ALOX12 SHMT1 G6PC1 H2AX CHRM2 DSG2 APBB1 MYCN MS4A4A MSX1 MLH1 ITGA1 GALR2 PLAUR PKM CYP4B1 NTRK3 HEY2 XPC
MIR491 TMIE GPX4 CPS1 ADM MCPH1 BTBD9 PVT1 ADH1A HSD17B2 CFH PAX3 MT-ATP6 TSEN15 APOC1 MYH9 CASP3 GRM7 NR1H3 PTPRS CXCR2 CYP2C8 AICDA CNTNAP2 KCNA5
KLLN SDC2 DIO1 TAS2R38 STAT1 BAG5 ACKR3 ASIP HUS1 OGG1 SELL KCNMA1 IL7R LDHA GAPDH LCE3B TLR8 IL20 KLF6 DPYSL5 SEC16B IRS1 FABP4 SLC22A11 SLC18A3
CXCL8 SEMA3F TREH C6 ANXA4 PTK2 GJA4 RXRA PIWIL1 S100A8 AURKA MSMO1 FABP3 MIR101-2 MMP10 TEX15 B2M NLRP1 BTNL2 CD83 ITGAV HOXB5 FCGR3A UGT1A7 CD40LG
SCNN1A RASGRF2 SFTPB PDCD6IP RNASEL GGH TNFRSF10A CREBBP CYP3A4 LMNA MUC16 LTF EN2 NOS1 ITPR2 TNFSF4 NOS1AP PEG3 OPA1 NRAS DHCR24 TRPC6 FANCA RUNX3 GSTA4
APOA2 SCGB3A2 RAB3GAP1 B3GAT2 PPFIA1 SSTR5 ABL1 REL CDH7 TBX21 TERT ADIPOR1 GALR1 KLRB1 GP2 SLC2A1 SIGMAR1 SOST BTRC KLK3 GPR50 F5 IL21 CCL5 CD40
MED12 TMPRSS11A PLEKHH2 THPO CYP27B1 DRD3 TACR1 ADRA2C HOXD3 ABCB4 NGB GCGR PODXL ANGPT2 TGFA MMP16 COL1A2 HRAS JUN APOC4 BIRC7 CR2 LGR4 CPT2 RCAN1
CD163 VAV3 PRKCH TNFRSF1A SPRY4 RFC1 ST6GAL1 SERPINB5 F10 CCR5 SMPD1 LGALS3 C1GALT1 SLC13A3 CHRNA1 SYNE1 SMARCA2 CDK5RAP1 DEXI ATP13A2 LAMB3 ABCC6 PTGIS GSTT2 HBA2
LOXL2 NFKBIL1 CHRNB4 IL19 CD14 CSTA ERBB2 EPHA3 POLD3 ALDH2 IFITM3 CHRNA9 ZNF189 ITPR3 TNFRSF11B AKR1C2 CD55 CSF2 ANXA1 NUMA1 ANGPT1 COL25A1 OLR1 CD200R1 CCNA2
GSTO2 ADD3 CAMSAP2 GDF2 WT1 PRKCD CYFIP1 INSIG2 PHOX2A POSTN MMP7 ARCN1 PIK3CG SREBF2 CYP2C9 ITGA2B UGT1A10 MLXIPL SIRT2 IL24 ATXN2 DAOA CD9 CEBPE UNG
PELI1 MCC PDXK ZNF652 PTTG1IP CAT PSORS1C2 TARDBP GGT1 SRBD1 CRH SERPINA3 DNASE1L1 RTL1 PHACTR1 ALOX5 LZTS1 MYO5B MIR608 CKS1B EPHB4 NRG1 SORL1 TSC22D3 SULT1E1
KLF11 TNF ASL SIM1 BUB3 CHDH DCT NAMPT ARHGEF10 IGHG3 MYH6 SELE MORF4L1 SLC44A2 PMS2 TPSAB1 PRKCQ SYN2 TGFB1 ENG PLTP DKC1 UBAP1 IL5 PIGF
DES MERTK CPA1 USP26 EBI3 SEMA3B KIF5A DCUN1D1 IL12B TNIP1 NR3C2 HLA-DQB1 ALDH1L1 ICAM5 CASP14 KCNK17 AGT GALT ADH5 LGALS3BP ATG7 HPCX FOXP3 PAPPA DLG5
MIR215 GBP1 PKP2 SP110 HSD17B7 EPHX2 CCNB1 S100A9 DDX39B NCOA4 AGTR2 TBX1 TMEM170A ACP5 AP3S1 CD74 KCNE2 MIR29A BMP7 N4BP2 GPR35 ITGB3 PCA3 CCDC88B FSHR
KLK4 ZNF202 PRKACB ABCC1 CCL2 ADAMTS9 XRCC3 MCAM CD200 RUNX1 IFIH1 SST SRD5A2 TPH1 ACSL1 NR5A2 JAG1 SYN3 MB RAD51 CBR1 ATG16L2 ABO DISC1 IRGM
TOMM40 FYN MIR208B MYL2 MAOA NTNG1 DOCK9 ADRB2 STH LGALS13 HSPB1 MSLN KCNH1 KCNMB1 B3GAT1 ROBO2 OPRL1 MMP3 HAMP IL12RB1 NLRP3 ADRB3 ATP1B2 VAMP8 CGB3
HPGDS DPP4 IKZF1 SKP2 SERPINF1 IL7 SPP1 RASSF1 GPT SOS1 PLCG2 CYP2D6 KIR2DL1 TYK2 ZBTB46 STAT5B HMG20A ALDH3A1 S100A4 MUC5AC JAZF1 EPHB2 FAIM2 ZMYND10 TGM2
EGLN1 BACE1 YWHAE OTSC2 SLC18A2 AMHR2 NQO2 IFNE MIR10B TANK HOXA1 SERINC2 SH2D1A MIR27B CFP FMO1 HSPG2 DLK1 ARHGEF11 RMI1 BRCA2 FADS1 ANG AXIN2 MASP2
MSH3 ADH1C PSMB7 OPRD1 TERC CR1 IL2RA FOXA1 CORIN MSH2 LSP1 SP1 MIR499A ISL1 CXCR4 PTER PLXNA2 PRND TIMP2 HDC KLF4 PNMT HTR2C APOA5 PPARGC1B
STAT5A DRD2 F2 INPP1 MMP9 REN MGP SERPINH1 HSPA2 C2 ANKRD7 IL32 CA10 MIF-AS1 BMP4 IDE DOCK4 PLD2 PGR MIR195 SCN2A GATA6 APOL3 HSPD1 ADGRB3
IL2 GAD2 TRMU GRPR LTB4R2 CD247 CYP7A1 EDA CCKAR EMSY MAGEC2 SOCS5 RUNX2 ABRAXAS1 CDC6 DYSF MIR2682 FGF8 WDR36 FBLN2 PLCH1 GIPR FBN1 CREB1 DSP
APOA4 GHSR APPL2 JAK1 KMT5A MUC6 LDHB LDLR LPA RPGR CFHR1 SLC19A1 BAP1 NKX2-1 DDX5 DVL2 TREX1 PDSS1 GAS6 SDC1 WIF1 PTTG1 EPHA2 MIR502 MIR219A1
HSD17B1 PRKCZ TBXAS1 RIGI HLA-DPA1 MMP13 MC4R NFKBIB FOXP2 FGF10 CHFR GSN S100A7 DNAAF4 TCOF1 NR1H2 FGF5 IFNGR2 TFAP2B CYP21A2 CIDEA CNOT12 CRELD1 PSCA GPC5
FIG4 NLGN4X CALB1 MT-ND1 VSX1 CX3CR1 IDH2 CTLA4 PF4 LINGO1 GLIS1 ID1 SRD5A1 DAB2IP CFI PPARD PRF1 STN1 THBS1 SPOCK3 STXBP4 TOPBP1 AMFR ADCYAP1R1 OPRK1
NOTCH4 DAO AMY1A APOC2 NLRP7 CSH1 RTN4R AHI1 UGT2B7 CDH1 ATP5PF SCD IL18 FCER1A COX7B2 CTNNB1 USF1 SHC1 TGFBR2 CD99 CXCR3 SLC9A1 KCNJ1 LCE3C CNR1
POR APC2 PIGR RECQL4 APOC3 SRC YBX1 NLGN1 KL NUDT1 GC MATN1 CXCL12 APEX1 EGR1 NGF UBE2I PLG VASP CTTN MIR187 NEFM HLA-G GOLM1 H19
HTRA1 PDX1 BST1 CDKN2B ADORA2A SLC12A1 PIK3CA

Gene set: risk
